Organism: Homo sapiens
Source: Enrichr library DisGeNET
Set type: genes associated with a disease
Resource: https://www.disgenet.org

Genes (491):
MRC1, SLC2A1, TMOD1, DPAGT1, CDKN1B, LIG4, CYP1A1, AICDA, LCN2, PTHLH, PTEN, IL13, NR1H2, PLAUR, CTNNB1, IL18, MIR205, RABGEF1, TSPAN31, MSH2, RIN1, CCNG2, CYP2A6, ADH7, FRA11F,
HOXA9, SERPINB5, VIM, ADH1B, S100A14, RAD17, TP73, GSTM3, CCR1, GSTT1, CDH1, NAMPT, PTK2, KLK13, SQSTM1, LIN28B, ATP7B, NPM1, GOPC, EGFR, DLAT, MAPK14, PPIG, TNC, SFN,
TACSTD2, ING5, RBMX, BCL2L2, MMP25, TNF, FN1, MIR100, PLG, IL23R, ABO, CCND1, PENK, KRT76, TNFRSF10D, EXO1, WIF1, CIP2A, TLR2, CNTN4, SP1, TERF2IP, COL4A3, CARD10, CIB1,
CLOCK, MGMT, MMP7, XRCC6, NFE2L2, CTNNA1, HSPA8, S100A1, SYT1, AXIN2, THBS2, MAPK3, MIR137, PCBP2, NME4, BECN1, GPN1, PIK3CB, GSTM2, UMPS, CCR6, CXCR4, MMP11, ANXA1, PRRT2,
MMRN1, TGFBR2, RBMS3, BMI1, HBP1, RPL14, RELA, MIR23A, PLAU, VEGFC, SHH, CXCL8, MIR145, CCR3, NOTCH3, MAPK8, EXOC3, MMP9, CASP1, SMARCA4, GBP1, CXCL12, SEMA3C, MIR21, MIR494,
MTNR1A, KLF6, HSPA4, CDKN1A, PTGS1, MAPK6, ADH1C, FILIP1L, CA9, ADM, FAT1, LSS, ZEB2, MIEN1, PSPN, NANS, TGFA, CASP7, AMACR, TAFAZZIN, XRCC2, TPI1, MRPL13, CYP1B1, SERPINE1,
MMP20, PGAM1, ANXA5, LTO1, SOS1, LPCAT1, RET, JUND, LGALS3BP, CRYAB, KLF4, IL1B, LILRB1, HMGCS2, IGF2R, STAG2, CCR5, AKT2, ADORA2B, GSR, S100A9, SAI1, HIF1A, HOXD11, ABCB1,
RARB, LASP1, SGSM3, HAS3, IGF1, DNAJB7, ANAPC10, MYC, FUT2, CYP2B6, CAV1, ETS1, NNMT, HOXA10, KRT5, GABPA, RASGRF1, CDC25A, MAPK1, SRRM2, BECN2, KDM1A, ETV4, CDKN2B-AS1, AR,
CDC20, N4BP2L1, PRTFDC1, MDM2, ALDH1A1, DCN, TNFSF11, TGFB1, CYP4F3, BCL2, JUN, CD274, MDM4, IL6, MIRLET7B, XRCC5, CDK2AP1, S100B, GAPDH, FBLIM1, TMEFF2, ARHGAP24, SLCO6A1, PPARG, GSTK1,
HP, ICAM1, FOXI2, CDKN2A, ERBB2, FOXO1, FAM227B, BAX, IGF2-AS, XPO1, CD44, AGER, RACK1, IL10, MBD2, MLH1, PTGS2, PIK3CG, BBC3, ERG, DDIT3, CCL2, HMOX1, MIR127, MCL1,
PPP2R5A, SIRT3, DNMT3B, GRM5, CELF1, AVP, JUNB, SMARCA1, MT-CO2, MIR31, PIK3CD, TP63, IL4, CDCA3, PPARA, CD247, HSP90AA1, ENO1, KIF11, AKT1, MIR27A, PSME3, SERPINB3, TIAM1, AGR2,
WNT1, SKP2, HGF, MT-CO1, FOS, TNFSF10, DSPP, CCL5, ANXA10, PTPRZ1, GSTP1, DSP, TBC1D9, CYGB, SNTB1, APC, FUT1, MTHFR, DKK1, RAB25, CCN2, CD36, PIK3CA, APOBEC3A, PLK1,
XRCC4, CYP2E1, CEP55, ALCAM, OPRM1, CETN1, MOK, SIRT1, STAT1, SLC7A5, MAP2K7, MIR142, INS, ELAVL1, PRDM14, AKT3, EZH2, NRP1, ESM1, RBMXP1, CPB2, RECK, ERCC6, GDF10, ADAM17,
PTPN11, S100A2, HOXA@, FHL1, CCL4, SMAD4, SGCG, ACE, CTSB, HSPB1, PROM1, PRDX1, PTH, CCR2, S100A4, PNO1, SMURF1, WWOX, MMP14, BID, PCNA, HPGDS, TERT, FOSB, GPX1,
MIR29A, SLC12A9, MYO1B, HMGB1, NFKB1, HTRA3, MMP1, TLN1, AKR1A1, FHIT, HOXD10, THOP1, GORASP1, AXIN1, KRAS, NR2F2-AS1, LEPR, ANKRD17, PER2, FOXP3, EGF, ALDH2, CTSL, FOXN3, GSTM1,
SERPINB1, TFRC, MAU2, CAT, GSTA1, HAX1, PTBP1, ASCC1, BIRC5, ZNF423, ANGPTL3, BCAR1, BCL3, MIR375, FAS, WNK1, CD82, GNA12, OGG1, ROS1, GRHL2, TP53, KIF4A, TSC1, PARP1,
CASP3, PDCD1LG2, SEMA6A, DEPDC1B, LIN28A, RXRB, ISG15, PHLDA1, FGA, KLF2, KRT6B, ERCC2, LEP, COMMD3-BMI1, HOXA5, OAS2, ECT2, ODC1, LIF, DICER1, F3, MIR596, CD24, EPHB2, NDRG1,
HRAS, VEGFA, MAPK12, WARS2, GADD45A, MVD, SPP1, FOXM1, IGF2, ALOX5, TLR9, OAZ1, MMP2, LGALS1, EDNRB, HPSE, CD40, XPR1, CST6, MYCL, TNFRSF6B, AQP3, BCL2L1, XRCC1, JAK2,
HSF1, TKT, ARHGEF7, CASP4, NAT1, WARS1, LAMC3, LIMA1, FASLG, MTOR, FADS1, BRAF, CDK1, RAP1A, RAC1, SDF4, VDAC2, TSC2, PDPN, PPIA, MTUS1, SOX2, ANXA2, CDK4, TWIST1,
IL23A, CD68, BTG3, CLPTM1L, HTC2, CIB2, MT1A, MIR203A, SOD2, IL2, CRP, SLPI, CTHRC1, NAT2, NFKBIA, LGALS7

Gene list: Malignant neoplasm of mouth
